disease of cellular proliferation
Rattus norvegicus, Alliance of Genome Resources disease annotations

A disease that is characterized by abnormally rapid cell division.

Identifier: DOID:14566
Synonyms: cell process disease; malignancies; malignancy; neoplasia; neoplasias; neoplasm
Parent terms: is a disease
Child terms with annotated genes: pre-malignant neoplasm (198); benign neoplasm (772); X-linked immunodeficiency with magnesium defect, Epstein-Barr virus infection, and neoplasia (1); cancer (2677); Multiple Primary Neoplasms (18); Tumor Predisposition Syndrome (4); Neoplasms by Histologic Type (2048); Experimental Neoplasms (2); Neoplasms by Site (2438); Hereditary Neoplastic Syndromes (175); Neoplastic Pregnancy Complications (23); Paraneoplastic Syndromes (24); Cysts (80)
Further genes annotated only to more specific terms: 2503
Evidence codes: IAGP association of genotype and phenotype; IDA direct assay; IEA electronic annotation; IEP expression pattern; IMP mutant phenotype

Associated genes (359):
- Abcb11 (ATP binding cassette subfamily B member 11): implicated, IDA PMID:15853769
- Abcb1a: marker via orthology, IEA based on ABCB1 (Hsa)
- Abcb1b: marker via orthology, IEA based on ABCB1 (Hsa) | marker, IEP PMID:8104413
- Acod1: marker via orthology, IEA based on ACOD1 (Hsa)
- Acsbg1: implicated via orthology, IEA based on ACSBG1 (Hsa)
- Acvr2a: marker via orthology, IEA based on ACVR2A (Hsa)
- Adgrb1 (adhesion G protein-coupled receptor B1): marker via orthology, IEA based on ADGRB1 (Hsa)
- Adipoq: marker, IEP PMID:22246620
- Adsl: marker, IEP PMID:2937404
- Afp: marker via orthology, IEA based on AFP (Hsa)
- Agps: implicated, IDA PMID:7407223
- Agt: implicated, IDA PMID:20837666 | implicated via orthology, IEA based on AGT (Hsa)
- Agtr1a: marker, IEP PMID:18421211
- Akirin2: implicated, IMP PMID:18460465
- Akt2: implicated via orthology, IEA based on AKT2 (Hsa)
- Alcam (activated leukocyte cell adhesion molecule): marker, IEP PMID:16316942
- Alox5ap: marker, IEP PMID:18959458
- Alpl (alkaline phosphatase, biomineralization associated): marker via orthology, IEA based on ALPL (Hsa)
- Angpt1: marker, IEP PMID:15459484
- Antxr1: implicated via orthology, IEA based on ANTXR1 (Hsa)
- Anxa1: implicated via orthology, IEA based on ANXA1 (Hsa) | implicated, IMP PMID:20308542 | marker, IEP PMID:16316942; IEP PMID:9514092
- Anxa7: marker via orthology, IEA based on ANXA7 (Hsa)
- Apaf1: implicated, IDA PMID:14973070
- Ar: marker, IEP PMID:12150826
- Areg: marker, IEP PMID:18421211
- Arhgap5: marker, IEP PMID:10939588
- Arrb2 (arrestin, beta 2): marker, IEP PMID:21167192
- Atm: implicated, IMP PMID:27895165; IMP PMID:28007901; IMP (Atm<m1Kyo>) PMID:27895165; 1 more
- Atr: implicated via orthology, IEA based on ATR (Hsa)
- Azin1: implicated via orthology, IEA based on AZIN1 (Hsa)
- Bad: implicated, IDA PMID:23404339 | marker, IEP PMID:20732338
- Bap1: implicated via orthology, IEA based on BAP1 (Hsa)
- Bax: implicated, IDA PMID:23404339 | marker via orthology, IEA based on BAX (Hsa) | marker, IEP PMID:20732338
- Bax-ps2: marker via orthology, IEA based on BAX (Hsa)
- Bcl2: marker via orthology, IEA based on BCL2 (Hsa) | implicated, IDA PMID:22668016; IDA PMID:23404339
- Bcl2l1: implicated, IDA PMID:23404339
- Birc5: marker, IEP PMID:18246794 | marker via orthology, IEA based on BIRC5 (Hsa)
- Bmp6: implicated via orthology, IEA based on BMP6 (Hsa)
- Bmp7: marker via orthology, IEA based on BMP7 (Hsa)
- Braf: implicated via orthology, IEA based on BRAF (Hsa)
- Brca1: marker, IEP PMID:12203372 | implicated via orthology, IEA based on BRCA1 (Hsa)
- Brd4 (bromodomain containing 4): implicated via orthology, IEA based on BRD4 (Hsa)
- Ca9: marker, IEP PMID:17280655
- Cab39: implicated via orthology, IEA based on CAB39 (Hsa)
- Cacybp: marker via orthology, IEA based on CACYBP (Hsa)
- Cad: marker, IEP PMID:6030068; IEP PMID:13618893
- Calml3: implicated via orthology, IEA based on CALML3 (Hsa)
- Cap1: marker via orthology, IEA based on CAP1 (Hsa)
- Casp3: marker via orthology, IEA based on CASP3 (Hsa) | marker, IEP PMID:20732338 | implicated, IDA PMID:23404339; IDA PMID:26699876
- Casp7 (caspase 7): implicated via orthology, IEA based on CASP7 (Hsa) | implicated, IDA PMID:23404339; IDA PMID:26699876
- Casp8 (caspase 8): marker, IEP PMID:20732338
- Casp9: implicated, IDA PMID:17297389; IDA PMID:26699876 | marker, IEP PMID:20732338
- Cav1: implicated via orthology, IEA based on CAV1 (Hsa)
- Cbx4: implicated via orthology, IEA based on CBX4 (Hsa)
- Cbx5: implicated via orthology, IEA based on CBX5 (Hsa)
- Ccna2: marker via orthology, IEA based on CCNA2 (Hsa)
- Ccnb1: marker, IEP PMID:17342310
- Ccnd1: marker, IEP PMID:12376462; IEP PMID:12602925; IEP PMID:12649181; 2 more | marker via orthology, IEA based on CCND1 (Hsa)
- Ccnd2: marker via orthology, IEA based on CCND2 (Hsa)
- Ccnd3: marker, IEP PMID:16311245
- Ccne1: marker, IEP PMID:12602925; IEP PMID:12649181 | marker via orthology, IEA based on CCNE1 (Hsa)
- Ccnh: marker, IEP PMID:12606953
- Ccr5: implicated via orthology, IEA based on CCR5 (Hsa)
- Cd274: implicated, IDA PMID:29043842 | marker via orthology, IEA based on CD274 (Hsa)
- Cd44: marker via orthology, IEA based on CD44 (Hsa)
- Cd82: marker via orthology, IEA based on CD82 (Hsa) | marker, IEP PMID:11275982; IEP PMID:9831222
- Cd86: marker, IEP PMID:18360875
- Cdc25a: implicated via orthology, IEA based on CDC25A (Hsa)
- Cdh1: marker via orthology, IEA based on CDH1 (Hsa)
- Cdh13: implicated via orthology, IEA based on CDH13 (Hsa)
- Cdk4: marker via orthology, IEA based on CDK4 (Hsa) | marker, IEP PMID:14522882
- Cdkn1a (cyclin-dependent kinase inhibitor 1A): marker, IEP PMID:8640740 | marker via orthology, IEA based on CDKN1A (Hsa)
- Cdkn1b: marker, IEP PMID:19533683; IEP PMID:15844214 | implicated, IDA PMID:22651929
- Cdkn1c: marker, IEP PMID:26606000; IEP PMID:3965145; IEP PMID:19533683
- Cdkn2a: marker, IEP PMID:20681787 | implicated via orthology, IEA based on CDKN2A (Hsa)
- Cdkn2b: implicated via orthology, IEA based on CDKN2A (Hsa)
- Cga (glycoprotein hormones, alpha polypeptide): marker via orthology, IEA based on CGA (Hsa)
- Chaf1b: marker via orthology, IEA based on CHAF1B (Hsa)
- Chek1: marker via orthology, IEA based on CHEK1 (Hsa)
- Cldn7: implicated, IMP PMID:23390083
- Clu: implicated via orthology, IEA based on CLU (Hsa)
- Col18a1 (collagen type XVIII alpha 1 chain): implicated, IDA PMID:10766159
- Cops5 (COP9 signalosome subunit 5): marker, IEP PMID:26606000
- Cps1 (carbamoyl-phosphate synthase 1): marker, IEP PMID:3387993
- Csf1: implicated via orthology, IEA based on CSF1 (Hsa)
- Csf1r: marker via orthology, IEA based on CSF1R (Hsa)
- Csn2: marker, IEP PMID:16316942
- Csn3: marker, IEP PMID:16316942
- Csnk2a1: marker, IEP PMID:11827167
- Cst3: marker via orthology, IEA based on CST3 (Hsa)
- Ctcf (CCCTC-binding factor): implicated via orthology, IEA based on CTCF (Hsa)
- Ctla4 (cytotoxic T-lymphocyte-associated protein 4): implicated via orthology, IEA based on CTLA4 (Hsa)
- Ctnnb1: marker via orthology, IEA based on CTNNB1 (Hsa)
- Ctsb: marker via orthology, IEA based on CTSB (Hsa)
- Ctsd: marker via orthology, IEA based on CTSD (Hsa)
- Ctsh: marker via orthology, IEA based on CTSH (Hsa)
- Cx3cr1: marker via orthology, IEA based on CX3CR1 (Hsa)
- Cxcl12: marker via orthology, IEA based on CXCL12 (Hsa)
- Cxcr4: implicated via orthology, IEA based on CXCR4 (Hsa) | marker via orthology, IEA based on CXCR4 (Hsa)
- Cyp1a1: marker, IEP PMID:22687991
- Dab2ip: marker via orthology, IEA based on DAB2IP (Hsa)
- Daxx: implicated via orthology, IEA based on DAXX (Hsa)
- Dcn: implicated via orthology, IEA based on DCN (Hsa)
- Ddr1: implicated via orthology, IEA based on DDR1 (Hsa) | marker via orthology, IEA based on DDR1 (Hsa)
- Ddx3x: implicated via orthology, IEA based on DDX3X (Hsa)
- Dhfr: marker, IEP PMID:8149482
- Dhodh: marker, IEP PMID:6331524
- Dio1: implicated, IDA PMID:11765219
- Dnmt1: implicated, IDA PMID:21163286
- Dnmt3a: implicated, IDA PMID:21163286
- Dnmt3b: marker, IEP PMID:24447120 | implicated via orthology, IEA based on DNMT3B (Hsa)
- Dpyd: implicated via orthology, IEA based on DPYD (Hsa)
- Dtymk: marker, IEP PMID:6244089
- Dusp1: marker via orthology, IEA based on DUSP1 (Hsa)
- E2f1: marker via orthology, IEA based on E2F1 (Hsa)
- Efnb2: marker via orthology, IEA based on EFNB2 (Hsa)
- Egfr: implicated via orthology, IEA based on EGFR (Hsa)
- Ehmt2: implicated via orthology, IEA based on EHMT2 (Hsa)
- Eno2: marker, IEP PMID:17537454
- Epcam: implicated, IMP PMID:23390083
- Ephx1: marker, IEP PMID:7260898
- Epo: implicated, IMP PMID:12118093
- Epor: implicated, IMP PMID:12118093
- Erbb2: implicated, IMP PMID:11238891; IDA PMID:12150826; IDA PMID:1913683 | implicated via orthology, IEA based on ERBB2 (Hsa)
- Erbb3: implicated via orthology, IEA based on ERBB3 (Hsa) | marker via orthology, IEA based on ERBB3 (Hsa)
- Erbb4: marker via orthology, IEA based on ERBB4 (Hsa) | implicated via orthology, IEA based on ERBB4 (Hsa)
- Ercc1: marker via orthology, IEA based on ERCC1 (Hsa)
- Ercc2: marker via orthology, IEA based on ERCC2 (Hsa)
- Esr1: marker, IEP PMID:15637090
- Esr2 (estrogen receptor 2): implicated, IDA PMID:24078029 | marker, IEP PMID:15637090
- Ezh2: marker via orthology, IEA based on EZH2 (Hsa)
- F11r: marker via orthology, IEA based on F11R (Hsa)
- F2: marker via orthology, IEA based on F2 (Hsa)
- F7: marker, IEP PMID:2716922
- Fas: marker via orthology, IEA based on FAS (Hsa)
- Faslg: marker via orthology, IEA based on FASLG (Hsa)
- Fbxo10: marker, IEP PMID:17404222
- Fgf10: marker, IEP PMID:18421211
- Fhit: marker via orthology, IEA based on FHIT (Hsa)
- Fn1: marker via orthology, IEA based on FN1 (Hsa)
- Frmpd1: marker, IEP PMID:17404222
- Fscn1: marker via orthology, IEA based on FSCN1 (Hsa)
- Fzr1: implicated via orthology, IEA based on CDH1 (Sce)
- Gh1: implicated, IMP PMID:17584969; IDA PMID:6139974
- Gjb1: marker, IEP PMID:1336494
- Gjb2: marker, IEP PMID:1336494
- Gmps (guanosine monophosphate synthase): implicated via orthology, IEA based on GMPS (Hsa)
- Gnpnat1: implicated, IDA PMID:3792612
- Gsk3b: implicated, IDA PMID:28810530
- Gsn: marker, IEP PMID:8895730
- Gstp1: marker, IEP PMID:12016164; IEP PMID:3965145
- H19: marker, IEP PMID:15170812 | implicated via orthology, IEA based on H19 (Hsa) | implicated, IDA PMID:15352122
- Habp2: implicated, IMP PMID:22715430
- Hat1: marker, IEP PMID:17182829
- Havcr2: implicated via orthology, IEA based on HAVCR2 (Hsa)
- Hgf: implicated via orthology, IEA based on HGF (Hsa)
- Hif1a: implicated, IDA PMID:17280655
- Hmox1: implicated, IDA PMID:23215791
- Hp: implicated, IDA PMID:23880232
- Hras (HRas proto-oncogene, GTPase): implicated, IAGP PMID:19652463
- Hspa8: implicated, IDA PMID:10586938
- Htr2c (5-hydroxytryptamine receptor 2C): marker, IEP PMID:17258772
- Icam1: marker via orthology, IEA based on ICAM1 (Hsa)
- Igf1: marker via orthology, IEA based on IGF1 (Hsa)
- Igf1r: marker via orthology, IEA based on IGF1R (Hsa)
- Igf2: marker, IEP PMID:22425635
- Igf2r: implicated, IAGP PMID:15057872; IAGP PMID:9652747
- Ikzf1: implicated via orthology, IEA based on IKZF1 (Hsa)
- Il10: implicated via orthology, IEA based on IL10 (Hsa)
- Il18: marker via orthology, IEA based on IL18 (Hsa)
- Il18bp: marker, IEP PMID:18959458
- Il1rn: implicated via orthology, IEA based on IL1RN (Hsa)
- Il2: implicated via orthology, IEA based on IL2 (Hsa)
- Il6: implicated via orthology, IEA based on IL6 (Hsa)
- Ilk: implicated via orthology, IEA based on ILK (Hsa)
- Inha: implicated via orthology, IEA based on INHA (Hsa)
- Insr: marker, IEP PMID:15520221
- Itgav: implicated via orthology, IEA based on ITGAV (Hsa)
- Itgb3: marker, IEP PMID:22022542 | implicated via orthology, IEA based on ITGB3 (Hsa)
- Jak1: implicated via orthology, IEA based on hop (Dme)
- Jak2: implicated via orthology, IEA based on JAK2 (Hsa), hop (Dme)
- Jak3: implicated via orthology, IEA based on hop (Dme)
- Jup: marker via orthology, IEA based on JUP (Hsa)
- Kat6a (lysine acetyltransferase 6A): marker, IEP PMID:17083329
- Kdm6a (lysine demethylase 6A): marker via orthology, IEA based on KDM6A (Hsa)
- Kdr: marker via orthology, IEA based on KDR (Hsa) | implicated, IDA PMID:15170218
- Kif2c (kinesin family member 2C): marker via orthology, IEA based on KIF2C (Hsa)
- Kiss1: implicated via orthology, IEA based on KISS1 (Hsa)
- Kit (KIT proto-oncogene receptor tyrosine kinase): implicated, IAGP PMID:18445266 | implicated via orthology, IEA based on KIT (Hsa)
- Kmt2b: marker via orthology, IEA based on KMT2B (Hsa)
- Kmt2d: implicated via orthology, IEA based on KMT2D (Hsa)
- Kras: implicated via orthology, IEA based on KRAS (Hsa) | marker, IEP PMID:19533683
- Krt14: marker, IEP PMID:9876218
- Krt20: marker via orthology, IEA based on KRT20 (Hsa)
- Krt7: marker, IEP PMID:8570173
- L1cam: implicated via orthology, IEA based on L1CAM (Hsa)
- Lamc2: implicated via orthology, IEA based on LAMC2 (Hsa)
- Ldha: implicated, IMP PMID:11085542
- Lef1 (lymphoid enhancer binding factor 1): marker via orthology, IEA based on LEF1 (Hsa)
- Lep: marker, IEP PMID:22246620
- Lhcgr: implicated, IMP PMID:15044717
- Lnpep: marker, IEP PMID:16619500
- Lrp6: marker via orthology, IEA based on LRP6 (Hsa)
- Macc1: marker via orthology, IEA based on MACC1 (Hsa)
- Map2k1: marker, IEP PMID:15520221
- Map2k3: implicated via orthology, IEA based on MAP2K3 (Hsa)
- Map2k4: marker via orthology, IEA based on MAP2K4 (Hsa)
- Map3k8: implicated via orthology, IEA based on MAP3K8 (Hsa)
- Mapk1: implicated, IDA PMID:29435821
- Mapk3: implicated, IDA PMID:29435821
- Mapk9: marker via orthology, IEA based on MAPK9 (Hsa)
- Mbd4: implicated via orthology, IEA based on MBD4 (Hsa)
- Met (MET proto-oncogene, receptor tyrosine kinase): marker via orthology, IEA based on MET (Hsa)
- Mir136 (microRNA 136): implicated via orthology, IEA based on MIR136 (Hsa)
- Mir152: marker via orthology, IEA based on MIR152 (Hsa)
- Mir155: implicated via orthology, IEA based on MIR155 (Hsa)
- Mir193a: implicated via orthology, IEA based on MIR193A (Hsa)
- Mir21: implicated via orthology, IEA based on MIR21 (Hsa)
- Mir224: marker via orthology, IEA based on MIR224 (Hsa)
- Mir31: implicated via orthology, IEA based on MIR31 (Hsa)
- Mir494: marker via orthology, IEA based on MIR494 (Hsa)
- Mki67: marker via orthology, IEA based on MKI67 (Hsa)
- Mlh1: implicated via orthology, IEA based on MLH1 (Hsa)
- Mmp1: implicated via orthology, IEA based on MMP1 (Hsa)
- Mmp13: marker via orthology, IEA based on MMP13 (Hsa)
- Mmp1b: implicated via orthology, IEA based on MMP1 (Hsa)
- Mmp2: marker, IEP PMID:16158251; IEP PMID:19528495; IEP PMID:19539802; 1 more | marker via orthology, IEA based on MMP2 (Hsa)
- Mmp3: implicated, IMP PMID:10428026 | marker, IEP PMID:16158251
- Mmp9: marker via orthology, IEA based on MMP9 (Hsa) | marker, IEP PMID:16158251; IEP PMID:19528495; IEP PMID:19539802; 1 more | implicated, IMP PMID:8912869
- Msh2: marker via orthology, IEA based on MSH2 (Hsa)
- Msh6: implicated via orthology, IEA based on MSH6 (Hsa)
- Mtor: implicated, IMP PMID:22349822; IMP PMID:23149918
- Muc1: marker via orthology, IEA based on MUC1 (Hsa) | implicated via orthology, IEA based on MUC1 (Hsa)
- Muc4: implicated, IMP PMID:10918186
- Muc5ac (mucin 5AC, oligomeric mucus/gel-forming): marker via orthology, IEA based on MUC5AC (Hsa)
- Muc6: marker via orthology, IEA based on MUC6 (Hsa)
- Myc: marker, IEP PMID:3335218
- Myh8: implicated via orthology, IEA based on MYH8 (Hsa)
- Nfe2l2: marker, IEP PMID:22072621
- Nfkb1: marker via orthology, IEA based on NFKB1 (Hsa)
- Nfkbia: implicated via orthology, IEA based on NFKBIA (Hsa)
- Nme1: marker via orthology, IEA based on NME1 (Hsa)
- Nme2: marker via orthology, IEA based on NME2 (Hsa) | implicated, IMP PMID:8621239
- Nme2-ps1: marker via orthology, IEA based on NME2 (Hsa)
- Nos2: marker via orthology, IEA based on NOS2 (Hsa) | marker, IEP PMID:10383909
- Nos3 (nitric oxide synthase 3): implicated via orthology, IEA based on NOS3 (Hsa) | marker via orthology, IEA based on NOS3 (Hsa)
- Notch1: marker, IEP PMID:18942116
- Notch4 (notch receptor 4): implicated via orthology, IEA based on NOTCH4 (Hsa)
- Nqo1: marker, IEP PMID:27867096
- Nras: implicated via orthology, IEA based on NRAS (Hsa)
- Nudt1: marker, IEP PMID:12036445
- Orai1: implicated via orthology, IEA based on ORAI1 (Hsa)
- Pak4: implicated via orthology, IEA based on PAK4 (Hsa)
- Parp1 (poly (ADP-ribose) polymerase 1): implicated, IDA PMID:23404339
- Pbp2: marker via orthology, IEA based on PEBP1 (Hsa)
- Pcdh1: implicated via orthology, IEA based on PCDH1 (Hsa)
- Pcna: marker, IEP PMID:2567593 | marker via orthology, IEA based on PCNA (Hsa)
- Pcp4: marker, IEP PMID:19480007
- Pdgfa: marker, IEP PMID:12376462; IEP PMID:16316942
- Pdgfb: marker via orthology, IEA based on PDGFB (Hsa)
- Pdgfra: marker via orthology, IEA based on PDGFRA (Hsa)
- Pdgfrb: marker via orthology, IEA based on PDGFRB (Hsa)
- Pdpn: marker via orthology, IEA based on PDPN (Hsa)
- Pebp1: marker via orthology, IEA based on PEBP1 (Hsa)
- Pemt: marker, IEP PMID:7929120
- Phb1: marker, IEP PMID:12376462
- Pik3ca: implicated via orthology, IEA based on PIK3CA (Hsa)
- Pik3r3: implicated via orthology, IEA based on PIK3R3 (Hsa)
- Pin1 (peptidylprolyl cis/trans isomerase, NIMA-interacting 1): marker, IEP PMID:22064478
- Plau: implicated, IMP PMID:18052026
- Plaur: marker via orthology, IEA based on PLAUR (Hsa) | implicated, IDA PMID:12198772
- Plcl1: marker, IEP PMID:19533683
- Plk2 (polo-like kinase 2): marker, IEP PMID:12376462
- Plod2: implicated via orthology, IEA based on PLOD2 (Hsa)
- Pot1 (protection of telomeres 1): implicated via orthology, IEA based on POT1 (Hsa)
- Pot1b (protection of telomeres 1B): implicated via orthology, IEA based on POT1 (Hsa)
- Ppp2ca: marker, IEP PMID:2562181
- Prl: marker, IEP PMID:26983879
- Prlr: marker, IEP PMID:16316942
- Prss8: marker via orthology, IEA based on PRSS8 (Hsa)
- Ptch1: marker via orthology, IEA based on PTCH1 (Hsa)
- Ptgr1: marker, IEP PMID:24853774
- Ptgs2: implicated, IMP PMID:18279516; IMP PMID:18398660 | marker via orthology, IEA based on PTGS2 (Hsa) | marker, IEP PMID:21623034
- Ptk2: implicated, IMP PMID:15930288
- Rad51 (RAD51 recombinase): marker, IEP PMID:17219426
- Rad52: implicated via orthology, IEA based on RAD52 (Hsa)
- Rad54l: implicated via orthology, IEA based on RAD54L (Hsa)
- Rbp1: marker, IEP PMID:12376462
- Rbp4: marker, IEP PMID:16316942
- Rhoa: marker via orthology, IEA based on RHOA (Hsa)
- Rhoc: marker via orthology, IEA based on RHOC (Hsa)
- Rida (reactive intermediate imine deaminase A): marker, IEP PMID:12939504
- Rit1 (Ras-like without CAAX 1): implicated via orthology, IEA based on RIT1 (Hsa)
- Rnpep: marker, IEP PMID:16619500
- Rock1: marker via orthology, IEA based on ROCK1 (Hsa)
- Rrm1: marker, IEP PMID:15224347
- RT1-Db1: implicated via orthology, IEA based on HLA-DRB1 (Hsa)
- RT1-Db2 (RT1 class II, locus Db2): implicated via orthology, IEA based on HLA-DRB1 (Hsa)
- Runx1: marker, IEP PMID:29435983
- Rxra: marker, IEP PMID:15318950; IEP PMID:17786350 | implicated, IMP PMID:16344269
- Serpina1: marker, IEP PMID:10569800
- Serpinc1: implicated via orthology, IEA based on SERPINC1 (Hsa)
- Serpinf1: marker via orthology, IEA based on SERPINF1 (Hsa) | marker, IEP PMID:15313905
- Setd2: marker, IEP PMID:27766425
- Shc1: implicated, IMP PMID:31202267; IMP (Shc1<em6Mcwi>) PMID:31202267 | marker, IEP PMID:31202267
- Six1: implicated via orthology, IEA based on SIX1 (Hsa)
- Slc3a2: marker via orthology, IEA based on SLC3A2 (Hsa)
- Slc7a5: marker, IEP PMID:17498859 | marker via orthology, IEA based on SLC7A5 (Hsa)
- Slco1b2: marker, IEP PMID:16895976
- Smad4: implicated via orthology, IEA based on SMAD4 (Hsa)
- Smo: marker via orthology, IEA based on SMO (Hsa)
- Sncg: implicated via orthology, IEA based on SNCG (Hsa)
- Snrpb2: marker via orthology, IEA based on SNRPB2 (Hsa)
- Snx9: marker, IEP PMID:27766425
- Socs1: implicated via orthology, IEA based on SOCS1 (Hsa)
- Sox2: marker, IEP PMID:37259369
- Sox30: marker via orthology, IEA based on SOX30 (Hsa)
- Spa17: marker via orthology, IEA based on SPA17 (Hsa)
- Spp1: implicated via orthology, IEA based on SPP1 (Hsa)
- Src: marker via orthology, IEA based on SRC (Hsa)
- Srsf2: marker via orthology, IEA based on SRSF2 (Hsa)
- Srsf5: marker via orthology, IEA based on SRSF5 (Hsa)
- Srsf6: marker via orthology, IEA based on SRSF6 (Hsa)
- St14: marker via orthology, IEA based on ST14 (Hsa)
- Stat3: marker, IEP PMID:16316942 | marker via orthology, IEA based on STAT3 (Hsa)
- Stat5a: marker via orthology, IEA based on STAT5A (Hsa) | marker, IEP PMID:12376462; IEP PMID:15609129; IEP PMID:16316942; 1 more
- Stc2: marker, IEP PMID:18959458
- Stim1: implicated via orthology, IEA based on STIM1 (Hsa)
- Sult1e1: marker, IEP PMID:16895976
- Syt13: implicated, IMP PMID:20840848
- Tcf3: implicated via orthology, IEA based on TCF3 (Hsa)
- Tfpi: marker via orthology, IEA based on TFPI (Hsa)
- Tgfa: marker, IEP PMID:16734725
- Tgfbr1: implicated via orthology, IEA based on TGFBR1 (Hsa)
- Tgfbr2: implicated via orthology, IEA based on TGFBR2 (Hsa)
- Thbs1: marker, IEP PMID:15459484
- Timp1: marker via orthology, IEA based on TIMP1 (Hsa)
- Timp2: implicated via orthology, IEA based on TIMP2 (Hsa)
- Tnc: marker via orthology, IEA based on TNC (Hsa)
- Tnf: implicated via orthology, IEA based on TNF (Hsa)
- Tnfrsf11a (TNF receptor superfamily member 11A): marker via orthology, IEA based on TNFRSF11A (Hsa)
- Tnfrsf11b: marker via orthology, IEA based on TNFRSF11B (Hsa)
- Tp53: implicated, IMP PMID:22917926; IMP PMID:21854749; IMP PMID:22791818 | marker, IEP PMID:17470299
- Ttr: marker via orthology, IEA based on TTR (Hsa)
- Txnip: marker, IEP PMID:15170812
- Tyk2: implicated via orthology, IEA based on hop (Dme)
- Tymp: marker via orthology, IEA based on TYMP (Hsa)
- Tyms: implicated, IMP PMID:9635926 | implicated via orthology, IEA based on TYMS (Hsa)
- Tyr: marker via orthology, IEA based on TYR (Hsa)
- Ube2i: implicated via orthology, IEA based on UBE2I (Hsa)
- Vcam1: marker via orthology, IEA based on VCAM1 (Hsa)
- Vdr: implicated via orthology, IEA based on VDR (Hsa)
- Vegfa: implicated via orthology, IEA based on VEGFA (Hsa)
- Vim: marker via orthology, IEA based on VIM (Hsa) | implicated, IDA PMID:19199359
- Wfdc18 (WAP four-disulfide core domain 18): marker, IEP PMID:3136918
- Wnt2: implicated via orthology, IEA based on WNT2 (Hsa)
- Xdh: marker, IEP PMID:3460692
- Xrcc1: implicated via orthology, IEA based on XRCC1 (Hsa)
- Zfhx3: implicated via orthology, IEA based on ZFHX3 (Hsa)
